Astro_62, allen brain
Homo sapiens, Human Reference Atlas ASCT+B tables

Located in: brain
Organ: allen brain
References: Siletti, Kimberly et al. 2022. "Transcriptomic diversity of cell types across the adult human brain." bioRxiv. https://doi.org/10.1101/2022.10.12.511898; https://doi.org/10.1101/2022.10.12.511898

Gene markers (3):
TNC, APOE, LINC00836
